Organism: Homo sapiens
Source: Enrichr library Rummagene kinases
Set type: gene sets mined from supplementary tables of open-access papers
Resource: https://rummagene.com/

Genes (126):
ABCA5 ABCD2 ABCE1 ABCG2 ABI2 ACP3 ACSM3 ADAM22 ADAM33 ADAMTS19 ADAP1 ADARB1 AHSP AKAP8 AMIGO2 ARX ASXL1 ATP2C1 BAALC CCR2 CCR7 CD14 CD163 CD247 CD3D
CDA CEACAM1 CEACAM5 CEACAM6 CEACAM7 CHST15 CLEC1B CPA3 CR2 CST7 CTNNBL1 CTSD DLG3 DOCK4 EGR2 ELANE EPCAM ESRP1 FBN1 FEN1 FGF13 FGF3 FNDC3B FPR1 FSCN1
GASK1B GATA1 GYPA GYPB GYPE GZMB GZMH HGF IFRD2 IL5RA JAK3 KANK2 KCNH2 KLRB1 KLRC1 KLRC4 KLRC4-KLRK1 KLRK1 LARP1 LDHB LY86 MAGED1 MAN1A1 MECOM MEST
MMP8 MMRN1 MPO MRPS15 MS4A1 NCAM1 NDN NELL2 NFKBIZ NPR3 OXTR P2RY2 PDIA5 PEX12 PLA2G7 PLPP3 PON2 POU2AF1 PPP1R10 PSG1 PSG3 PSG4 PSG6 PSG7 PSG8
PSG9 PTPRD RARRES1 RCN2 RIF1 S1PR5 SELENOS SIRPA SIRPB1 SIRPG SLC35D3 ST3GAL5 STK25 TACC3 TANK TGFBI THBS1 THY1 TMCC2 TNFRSF13C TP73 UBE2C VPREB1 VWF WFS1
ZBTB16

Gene list: PMC6962646-mmc2.xlsx-StemCell Genesets 2018-CDK1 CDK1
Study: PMC6962646
